Relations of Homo sapiens TTBK2 in curated interaction databases, through Pathway Commons

TTBK2 interacts with AGO2 (BioGRID) [PMID 28219405]; CEP164 (IntAct/BioGRID) [PMID 22863007, 28625565, 33961781]; CFTR (IntAct/BioGRID) [PMID 26618866]; COPS3 (IntAct) [PMID 32814053]; COPS5 (IntAct/BioGRID) [PMID 21145461]; CRK (IntAct) [PMID 19380743]; CSNK2A1 (BioGRID) [PMID 35271311]; FKBP15 (BioGRID) [PMID 20376207]; FTL (BioGRID) [PMID 33961781]; GABARAPL2 (IntAct) [PMID 20562859]; GNG2 (BioGRID) [PMID 33961781]; KLHL12 (IntAct/BioGRID) [PMID 25416956, 32296183]; MAPRE1 (BioGRID) [PMID 34079125, 35271311]; MAPRE3 (BioGRID) [PMID 34079125]; MCM2 (BioGRID) [PMID 25963833]; MCRS1 (BioGRID) [PMID 27263857]; NR3C1 (BioGRID) [PMID 31182584]; PGRMC1 (BioGRID) [PMID 31067491]; PTEN (BioGRID) [PMID 15717329]; SKIC8 (IntAct) [PMID 32814053]; TTBK1 (BioGRID) [PMID 17353931, 33961781]; VIRMA (BioGRID) [PMID 29507755]; ZWINT (IntAct/BioGRID) [PMID 20360068].
TTBK2 is in a complex with CEP164 (CORUM) [PMID 22863007].